Gene set: Isolated congenitally uncorrected transposition of the great arteries ORPHA:216718
Species: Homo sapiens
Database: Enrichr library Orphanet Augmented 2021
Set type: genes associated with a disease
Resource: http://www.orphadata.org/

Genes (102):
- CENPVL1 (centromere protein V like 1)
- PAK5 (p21 (RAC1) activated kinase 5)
- DPYSL5 (dihydropyrimidinase like 5)
- CAMKV (CaM kinase like vesicle associated)
- GRID2 (glutamate ionotropic receptor delta type subunit 2)
- UNC13A (unc-13 homolog A)
- IGDCC3 (immunoglobulin superfamily DCC subclass member 3)
- SOX3 (SRY-box transcription factor 3)
- TCEAL2 (transcription elongation factor A like 2)
- LHFPL4 (LHFPL tetraspan subfamily member 4)
- SEPTIN3 (septin 3)
- NEFM (neurofilament medium chain)
- ERC2 (ELKS/RAB6-interacting/CAST family member 2)
- CNMD (chondromodulin)
- PRR36 (proline rich 36)
- CHST8 (carbohydrate sulfotransferase 8)
- ABCC8 (ATP binding cassette subfamily C member 8)
- GAD2 (glutamate decarboxylase 2)
- ACTL6B (actin like 6B)
- NHLH2 (nescient helix-loop-helix 2)
- CBLN1 (cerebellin 1 precursor)
- ADCYAP1R1 (ADCYAP receptor type I)
- RIMS4 (regulating synaptic membrane exocytosis 4)
- CADPS (calcium dependent secretion activator)
- KCNB2 (potassium voltage-gated channel subfamily B member 2)
- SALL3 (spalt like transcription factor 3)
- CCKBR (cholecystokinin B receptor)
- CLVS2 (clavesin 2)
- SLC35F1 (solute carrier family 35 member F1)
- HCN4 (hyperpolarization activated cyclic nucleotide gated potassium channel 4)
- FBN3 (fibrillin 3)
- CNTNAP2 (contactin associated protein 2)
- GRM4 (glutamate metabotropic receptor 4)
- TCEAL5 (transcription elongation factor A like 5)
- MAPK4 (mitogen-activated protein kinase 4)
- SCG3 (secretogranin III)
- BRINP1 (BMP/retinoic acid inducible neural specific 1)
- OTX2 (orthodenticle homeobox 2)
- TMEM179 (transmembrane protein 179)
- NKAIN1 (sodium/potassium transporting ATPase interacting 1)
- ASTN1 (astrotactin 1)
- CACNG5 (calcium voltage-gated channel auxiliary subunit gamma 5)
- KIF1A (kinesin family member 1A)
- EPHA8 (EPH receptor A8)
- PCDH8 (protocadherin 8)
- CELF3 (CUGBP Elav-like family member 3)
- JPH3 (junctophilin 3)
- GAP43 (growth associated protein 43)
- ENTREP2 (endosomal transmembrane epsin interactor 2)
- SEMA5B (semaphorin 5B)
- KIF5C (kinesin family member 5C)
- PLPPR5 (phospholipid phosphatase related 5)
- MAGEL2 (MAGE family member L2)
- TMEM151B (transmembrane protein 151B)
- SPSB4 (splA/ryanodine receptor domain and SOCS box containing 4)
- NRXN1 (neurexin 1)
- CACNG7 (calcium voltage-gated channel auxiliary subunit gamma 7)
- CNTFR (ciliary neurotrophic factor receptor)
- CTNND2 (catenin delta 2)
- INSM1 (INSM transcriptional repressor 1)
- COL26A1 (collagen type XXVI alpha 1 chain)
- KCNQ2 (potassium voltage-gated channel subfamily Q member 2)
- HRH3 (histamine receptor H3)
- ST8SIA3 (ST8 alpha-N-acetyl-neuraminide alpha-2,8-sialyltransferase 3)
- PRKCG (protein kinase C gamma)
- NCAN (neurocan)
- SLC7A3 (solute carrier family 7 member 3)
- SNAP91 (synaptosome associated protein 91)
- STMN2 (stathmin 2)
- BTBD17 (BTB domain containing 17)
- GABRB3 (gamma-aminobutyric acid type A receptor subunit beta3)
- PCDHA2 (protocadherin alpha 2)
- CFC1 (cryptic, EGF-CFC family member 1)
- GDAP1L1 (ganglioside induced differentiation associated protein 1 like 1)
- EPHA7 (EPH receptor A7)
- XKR7 (XK related 7)
- PTPN5 (protein tyrosine phosphatase non-receptor type 5)
- SYT6 (synaptotagmin 6)
- RAB3C (RAB3C, member RAS oncogene family)
- CECR2 (CECR2 histone acetyl-lysine reader)
- PHF21B (PHD finger protein 21B)
- CCDC92B (coiled-coil domain containing 92B)
- SULT4A1 (sulfotransferase family 4A member 1)
- SLC8A2 (solute carrier family 8 member A2)
- CCDC177 (coiled-coil domain containing 177)
- RND2 (Rho family GTPase 2)
- UNC5D (unc-5 netrin receptor D)
- MSI1 (musashi RNA binding protein 1)
- CHGA (chromogranin A)
- CACNA1B (calcium voltage-gated channel subunit alpha1 B)
- MYT1 (myelin transcription factor 1)
- LINGO1 (leucine rich repeat and Ig domain containing 1)
- SLC17A6 (solute carrier family 17 member 6)
- ZDHHC22 (zDHHC palmitoyltransferase 22)
- SYT4 (synaptotagmin 4)
- ZIC3 (Zic family zinc finger 3)
- IGLON5 (IgLON family member 5)
- GAL3ST3 (galactose-3-O-sulfotransferase 3)
- LRRTM1 (leucine rich repeat transmembrane neuronal 1)
- NOL4 (nucleolar protein 4)
- CRABP1 (cellular retinoic acid binding protein 1)
- TAFA4 (TAFA chemokine like family member 4)
